# autosomal dominant polycystic kidney disease

Organism: Xenopus laevis
Source: Alliance of Genome Resources disease annotations
Evidence codes: IEA electronic annotation

A polycystic kidney disease characterized by the presence of multiple cysts located in the kidney resulting from ciliopathy that disrupts the function of primary cilium, inherited in an autosomal dominant fashion.

Associated genes (25):
- c9.L (complement C9 L homeolog): marker via orthology, IEA based on C9 (Hsa)
- cdkn1a.L (cyclin-dependent kinase inhibitor 1A L homeolog): marker via orthology, IEA based on CDKN1A (Hsa)
- cdkn1a.S (cyclin-dependent kinase inhibitor 1A S homeolog): marker via orthology, IEA based on CDKN1A (Hsa)
- cfb.L (complement factor B L homeolog): marker via orthology, IEA based on CFB (Hsa)
- cfb.S (complement factor B S homeolog): marker via orthology, IEA based on CFB (Hsa)
- edn1.L (endothelin 1 L homeolog): marker via orthology, IEA based on EDN1 (Hsa)
- edn1.S (endothelin 1 S homeolog): marker via orthology, IEA based on EDN1 (Hsa)
- fos.L (FBJ murine osteosarcoma viral oncogene homolog L homeolog): marker via orthology, IEA based on FOS (Hsa)
- fos.S (FBJ murine osteosarcoma viral oncogene homolog S homeolog): marker via orthology, IEA based on FOS (Hsa)
- gpbar1.L (G protein-coupled bile acid receptor 1 L homeolog): marker via orthology, IEA based on GPBAR1 (Hsa)
- gpbar1.S (G protein-coupled bile acid receptor 1 S homeolog): marker via orthology, IEA based on GPBAR1 (Hsa)
- ift140.L (intraflagellar transport 140 L homeolog): implicated via orthology, IEA based on IFT140 (Hsa)
- itga8.L (integrin subunit alpha 8 L homeolog): marker via orthology, IEA based on ITGA8 (Hsa)
- itga8.S (integrin subunit alpha 8 S homeolog): marker via orthology, IEA based on ITGA8 (Hsa)
- lrp5.L (LDL receptor related protein 5 L homeolog): implicated via orthology, IEA based on LRP5 (Hsa)
- mmp1.L (matrix metallopeptidase 1 L homeolog): marker via orthology, IEA based on MMP1 (Hsa)
- mmp1.S (matrix metallopeptidase 1 S homeolog): marker via orthology, IEA based on MMP1 (Hsa)
- mmp9.2.L (matrix metallopeptidase 9 gene 2 L homeolog): marker via orthology, IEA based on MMP9 (Hsa)
- mmp9.2.S (matrix metallopeptidase 9 gene 2 S homeolog): marker via orthology, IEA based on MMP9 (Hsa)
- mmp9.S (matrix metallopeptidase 9 gene 1 S homeolog): marker via orthology, IEA based on MMP9 (Hsa)
- mtor.L (mechanistic target of rapamycin kinase L homeolog): implicated via orthology, IEA based on MTOR (Hsa)
- pkd1.L (polycystin 1, transient receptor potential channel interacting L homeolog): implicated via orthology, IEA based on PKD1 (Hsa)
- pkd2.L (polycystin 2, transient receptor potential cation channel L homeolog): implicated via orthology, IEA based on PKD2 (Hsa)
- stat6.L (signal transducer and activator of transcription 6 L homeolog): marker via orthology, IEA based on STAT6 (Hsa)
- stat6.S (signal transducer and activator of transcription 6 S homeolog): marker via orthology, IEA based on STAT6 (Hsa)

Further genes annotated to more specific terms (9):
nek8.S dnajb11.L alg5.L myc.L ganab.L myc.S ganab.S dnajb11.S alg5.S

Identifier: DOID:898
Synonyms: ADPKD; adult polycystic kidney disease; congenital biliary ectasias
Parent terms: is a autosomal dominant disease; is a polycystic kidney disease
Child terms with annotated genes: polycystic kidney disease 8 (1); polycystic kidney disease 6 (2); polycystic kidney disease 7 (2); polycystic kidney disease 1 (3); polycystic kidney disease 2 (1); polycystic kidney disease 3 (2)
